# oogenesis (GO:0048477)

Organism: Caenorhabditis elegans
Source: WormEnrichr library GO Biological Process 2018
Set type: genes annotated to a Gene Ontology biological process

Genes (21):
- ani-2 (Anillin-like protein 2)
- csn-5 (COP9 signalosome complex subunit 5)
- ccf-1 (CCR4-NOT transcription complex subunit 7)
- spas-1 (Spastin homolog)
- riok-1 (Serine/threonine-protein kinase RIO1)
- cir-1 (CBF1-interacting co-repressor CIR N-terminal domain-containing protein)
- npp-1 (Nucleoporin Nup54 alpha-helical domain-containing protein)
- nos-2 (Nanos-type domain-containing protein)
- asfl-1 (putative histone chaperone asf-1-like protein)
- ran-1 (GTP-binding nuclear protein ran-1)
- let-711 (CCR4-NOT transcription complex subunit let-711)
- ima-3 (Importin subunit alpha-3)
- phb-1 (Mitochondrial prohibitin complex protein 1)
- uba-1 (E1 ubiquitin-activating enzyme)
- pgl-1 (Guanyl-specific ribonuclease pgl-1)
- let-60 (Ras protein let-60)
- wee-1.3 (Membrane-associated tyrosine- and threonine-specific cdc2-inhibitory kinase wee-1.3)
- phb-2 (Mitochondrial prohibitin complex protein 2)
- dss-1 (putative 26S proteasome complex subunit dss-1)
- ptp-2 (Tyrosine-protein phosphatase non-receptor type ptp-2)
- ego-1 (RNA-directed RNA polymerase)
